Organism: Homo sapiens
Source: Human Phenotype Ontology gene annotations

Genes with this phenotype in their diseases (3):
- ATP6V1B2 (ATPase H+ transporting V1 subunit B2): Zimmermann-Laband syndrome 2 (OMIM:616455, 1/2)
- CREBBP (CREB binding lysine acetyltransferase): Rubinstein-Taybi syndrome due to CREBBP mutations (ORPHA:353277, very frequent)
- EP300 (EP300 lysine acetyltransferase): Rubinstein-Taybi syndrome due to EP300 haploinsufficiency (ORPHA:353284, very frequent)

Phenotype: Prominent nasal septum
Identifier: HP:0005322
Synonyms: Prominent septum of nose
Parent terms: is a Abnormal nasal septum morphology
